Disease: hereditary spastic paraplegia 51
Species: Xenopus tropicalis
Database: Alliance of Genome Resources disease annotations
Description: A hereditary spastic paraplegia that has material basis in mutation in the AP4E1 gene on chromosome 15q21.
Identifier: DOID:0110803
Synonyms: autosomal dominant spastic paraplegia 51; CPSQ4; spastic quadriplegic cerebral palsy 4; SPG51
Parent terms: is a autosomal recessive disease; is a spastic quadriplegic cerebral palsy; is a hereditary spastic paraplegia
Evidence codes: IEA electronic annotation

Associated genes (1):
- ap4e1 (adaptor related protein complex 4 subunit epsilon 1): implicated via orthology, IEA based on AP4E1 (Hsa)
